# resistance to chemicals: decreased (tungstic acid)

Organism: Saccharomyces cerevisiae S288C
Source: Saccharomyces Genome Database phenotype annotations

Genes whose perturbation gives this phenotype (1):
- BIT61 (Bit61p): null, large-scale survey PMID:10407277

Parent terms: is a resistance to chemicals: decreased
